GO term: proteasome-activating activity
Species: Escherichia coli K-12
Database: Gene Ontology annotations
Description: Catalysis of the reaction: ATP + H2O = ADP + phosphate, which promotes unfolding of protein substrates, and channel opening of the core proteasome.
Identifier: GO:0036402
Synonyms: ATPase involved in positive regulation of proteasomal protein catabolic process; proteasomal ATPase activity; proteasome-activating ATPase activity
Parent terms: is a polypeptide conformation or assembly isomerase activity; is a ATP-dependent activity
Aspect: molecular function
Evidence codes: IEA electronic annotation

Genes annotated directly (1):
- hslU (ATPase component of the HslVU protease): enables, IEA
